# mammary gland smooth muscle

Organism: Mus musculus
Source: Alliance of Genome Resources curated wild-type expression
Aspect: anatomical structure

Genes expressed here (1):
- Ltbp1 (latent transforming growth factor beta binding protein 1): (TS28, knock-in reporter) PMID:24262428; (TS27, knock-in reporter) PMID:24262428

Identifier: EMAPA:37669
Parent terms: part of mammary gland
